GO term: bundle of His development
Species: Gallus gallus
Database: Gene Ontology annotations
Description: The process whose specific outcome is the progression of the bundle of His over time, from its formation to the mature structure. The bundle of His is part of the His-Purkinje system that transmits signals from the AV node to the cardiac Purkinje fibers.
Identifier: GO:0003166
Synonyms: atrioventricular bundle development
Parent terms: is a ventricular cardiac muscle tissue development; part of His-Purkinje system development
Child terms with annotated genes: atrioventricular bundle cell differentiation (2)
Aspect: biological process
Evidence codes: IEA electronic annotation

Genes annotated directly (1):
- TBX5 (T-box 5): involved in, IEA

Further genes annotated to more specific terms (1):
A0A8V1A7R6
